# mmu-miR-425-3p

Organism: Mus musculus
Source: DIANA-TarBase v9

Targets supported by HITS-CLIP (41):
Agtpbp1, Ahnak, Ank, Baz1b, Birc6, Cd72, Chd7, Cnn3, Epb41l1, Frmd5, Gse1, Il6st, Ints2, Klhl24, Lbh, Lgmn, Matr3, Med13, Msh2, Mterf3, Naa15, Necap1, Nrp2, Nvl, Oga,
Pgd, Phf3, Riok3, Rnf19a, Setd1b, Slc45a4, Spn, St3gal5, Tnrc6b, Tpcn2, Ttn, Txnip, Usf3, Vps13c, Vps50, Wipf2

Targets supported by qCLASH (5):
- Mthfd1l (methylenetetrahydrofolate dehydrogenase (NADP+ dependent) 1-like)
- Ubr5 (ubiquitin protein ligase E3 component n-recognin 5)
- Daxx (Fas death domain-associated protein)
- Otud5 (OTU domain containing 5)
- Fasn (fatty acid synthase)
